FOXP3 (forkhead box P3)
Homo sapiens, ChEA3 tissue library, ovary

Content: genes co-expressed with the factor in samples of this tissue

Co-expressed genes (300):
CTD-2535P7.1, WASF1P1, AC004062.2, AC006499.1, RP11-433C9.3, CTC-320C6.1, FRG2MP, RP11-326L9.2, PGAM1P13, FUNDC2P4, CTD-2562G15.2, UBL5P4, RPL32P34, GOLGA2P4, FRG2DP, RP11-69H7.4, CYP4F30P, AP000563.2, TUBBP9, ARL5AP4, ANKRD26P2, CNGA2, RP11-24M17.5, AC092570.3, RP5-937E21.8,
VDAC1P3, NRBF2P3, IGHV3-60, RPL32P9, XX-FW81066F1.2, ZRSR2, DEFB132, RP4-614C10.1, RPL31P2, ANKRD36P1, KNOP1P2, RP11-507M3.1, BTBD6P1, RP4-566D2.1, AP004290.1, RP11-365F18.3, PPP1R11P1, CCT4P2, RP11-543B16.2, HMGB3P9, AC011290.5, SIRPAP1, RP11-460B17.1, SC22CB-1E7.1, SMPD4P1,
YPEL5P1, RP11-692M12.5, TUBA3C, RP11-247I13.3, ACTL7B, RP11-121C6.4, GOLGA2P9, GLULP6, HNRNPA1P29, SLC4A1APP1, LL22NC03-24A12.9, PHF5AP1, RP11-65J3.6, VSIG8, RP11-15E1.4, NUTM2B, TRIOBP, RP11-447L10.1, LOC100421166, IGLV1-36, NMD3P2, AHI1, RPEP4, IGHV3OR16-10, RP11-426L16.10,
CCNB2P1, FGF20, RP11-613E4.4, KRTDAP, AC073610.5, MTND4P4, PPP1R2C, RP11-1H8.4, DNM1P51, AL513122.1, ARID3B, RP11-720N19.1, IGHV3OR16-15, TINCR, PRSS48, CH17-128G5.1, ZNF436, RPS4XP16, RPL23AP86, RCN1P1, RP11-813B8.1, IGHV1OR15-6, KCTD10P1, RP11-403E24.1, LINC00431,
UGT2A1, RP11-78H18.2, LILRB1, AC007679.4, NXF3, RP11-154D3.1, PRSS36, RPSAP70, BTF3P11, GSTM1, HTR3B, ST3GAL3, NPM1P52, TSSK5P, KCNV1, OR4A42P, RP13-395E19.4, SHISA6, ATXN7L1, CNN2P7, SPATA33, KCNA6, IGHV7-81, MTND5P7, ENO4,
CKLF-CMTM1, RP11-834C11.7, TRAF3IP3, IGHV2OR16-5, TIFA, RP3-344J20.1, RP11-152C15.1, RP11-635N19.2, AIFM2, ALAS2, RP3-423B22.5, GABRA6, TSGA10, UNC93B5, RP11-32B5.1, FRS3, APOBEC3F, RP11-190G13.4, TSPAN19, RPL17P25, VDAC1P6, KRT8P2, GOLGA6L7, CLN8, KRT17P2,
RP11-573M3.3, AL513523.1, AL513523.2, RP11-378J18.10, RP11-125H8.1, IGHV3-63, SYT7, TLK2, TTC21A, SDHAP1, BCAR1P1, DMRT3, CYP4F27P, AC005300.5, AP000357.4, FOXO6, TBC1D25, AC068044.1, CD8B, CYP2G1P, F2RL2, SMIM29, KRT8P41, SLC25A38, URAHP,
RP11-335G20.7, DUXA, BMPR1AP2, CLCNKA, ZNF419, WASHC2FP, RP11-157J24.1, RP11-12A2.1, PRORY, RPL29P11, ZNF34, DNAAF8, FBXW4P1, ENPP7P2, RPL29P14, ZBTB32, NT5C1B-RDH14, ZNF630, RP11-204C16.4, RP11-159H22.1, ARRDC5, NPM1P30, HERC2P10, RPL5P24, SLC10A7,
TRPC5, CD52, RP13-228J13.6, GPATCH2, RP5-1092L12.2, AC145212.2, GPATCH4, MYLK2, TKTL1, RP11-299H22.3, AC026150.6, MUC1, KCTD7, NUTM2A, MTERF4, ACCS, AC016292.3, GOLGA5P1, IGHV4-34, TEX55, AMPD1, RPSAP69, RP3-323B6.1, THAP2, DIAPH2,
STAMBPL1, IL15RA, ZNF589, FGF4, C11orf42, SEPTIN7P6, CTD-2522E6.4, SKP1P1, TRERF1, PKNOX1, KLK1, ACTG1P22, INMT-MINDY4, RSPO3, RP3-465N24.5, ZSCAN20, GRAPL, IGLV2-33, PCDHGA4, INSYN2A, TRGV2, ZNF750, SLC38A7, LRCH1, AC108938.5,
SYTL1, ARRDC1, GBGT1, PATE4, PIP5KL1, RPL9P3, GRK6, CASZ1, BTF3P6, MUM1, MT-ND2, RAB28, CSTL1, JAKMIP1, C3orf18, RGS17P1, SLFNL1, CAND2, MYBPHL, CCR4, AC233755.1, ASAP2, LRRC4, SDR39U1, PHACTR3,
MYH6, DFFBP1, IGHV7-56, GIMAP8, HAVCR2, RP11-83J16.1, CH17-258A22.4, LCTL, HCRTR1, NUDT1, ELL, MAS1, FAHD2CP, CPLX3, CNBD2, ENPP6, WDR45, USP17L22, VAV1, TFAP2E, AP005901.1, PPTC7, AACSP1, DASS-23B5.1, RP11-872D17.8
